Organism: Homo sapiens
Source: Gene Ontology annotations
Aspect: biological process
Evidence codes: IBA biological aspect of ancestor; ISS sequence or structural similarity; NAS non-traceable author statement

Genes annotated directly (7):
- ZDHHC2 (zDHHC palmitoyltransferase 2): involved in, IBA
- DLG4 (discs large MAGUK scaffold protein 4): involved in, ISS
- ZDHHC15 (zDHHC palmitoyltransferase 15): involved in, IBA
- SYP (synaptophysin): involved in, NAS PMID:10620806
- STXBP1 (syntaxin binding protein 1): involved in, ISS
- ZDHHC20 (zDHHC palmitoyltransferase 20): involved in, IBA
- PICALM (phosphatidylinositol binding clathrin assembly protein): involved in, ISS

Further genes annotated to more specific terms (17):
- ATP6AP1 (ATPase H+ transporting accessory protein 1)
- ATP6AP2 (ATPase H+ transporting accessory protein 2)
- ATP6V0A1 (ATPase H+ transporting V0 subunit a1)
- ATP6V0A4 (ATPase H+ transporting V0 subunit a4)
- ATP6V0C (ATPase H+ transporting V0 subunit c)
- ATP6V0D1 (ATPase H+ transporting V0 subunit d1)
- ATP6V1A (ATPase H+ transporting V1 subunit A)
- ATP6V1B1 (ATPase H+ transporting V1 subunit B1)
- ATP6V1B2 (ATPase H+ transporting V1 subunit B2)
- ATP6V1C1 (ATPase H+ transporting V1 subunit C1)
- ATP6V1D (ATPase H+ transporting V1 subunit D)
- ATP6V1F (ATPase H+ transporting V1 subunit F)
- ATP6V1G1 (ATPase H+ transporting V1 subunit G1)
- ATP6V1G2 (ATPase H+ transporting V1 subunit G2)
- ATP6V1G3 (ATPase H+ transporting V1 subunit G3)
- ATP6V1H (ATPase H+ transporting V1 subunit H)
- CLCN3 (Cl-/H+ antiporter 3)

GO term: synaptic vesicle maturation
Steps required to form an initiated synaptic vesicle into a fully formed and transmissible synaptic vesicle.
Identifier: GO:0016188
Parent terms: is a vesicle organization; is a developmental maturation
Child terms with annotated genes: synaptic vesicle lumen acidification (17)
